# abnormal protein degradation

Organism: Schizosaccharomyces pombe
Source: PomBase single-locus phenotype annotations

A cellular process phenotype in which protein degradation is abnormal. Protein degradation, also known as protein catabolism, is any metabolic process that results in the destruction of the native, active configuration of a protein, with or without the hydrolysis of peptide bonds.

Genes whose perturbation gives this phenotype (1):
- mes1 (protein Mes1): mes1-DK (unknown, Not assayed or wild type, Western blot assay) PMID:18331722

Further genes annotated to more specific terms (81):
- tor1 (TORC2 serine/threonine protein kinase Tor1)
- tra1 (SAGA complex, phosphatidylinositol pseudokinase subunit Tra1)
- ubr1 (N-end-recognizing protein, UBR ubiquitin-protein ligase E3 Ubr1)
- sla1 (La-motif domain-containing protein)
- sdj1 (glyoxylase III Sdj1)
- cox18 (protein Cox18)
- hst4 (histone deacetylase, Sirtuin family, NAD-dependent Hst4)
- cut23 (anaphase-promoting complex TPR lobe subcomplex subunit Apc8)
- swi1 (replication fork protection complex subunit Swi1)
- spc7 (outer kinetochore KNL network protein, KNL-1 family member, blinkin, Spc7)
- cdt1 (DNA replication licensing factor Cdt1)
- epr1 (ATPase co-chaperone protein)
- srk1 (MAPK-activated protein kinase Srk1)
- cdc18 (MCM loader)
- dma1 (mitotic spindle checkpoint ubiquitin ligase Dma1)
- ubc7 (ubiquitin-conjugating enzyme Ubc7)
- atg13 (autophagy-associated protein kinase regulatory subunit Atg13)
- cam1 (calmodulin)
- cut4 (anaphase-promoting complex platform subcomplex scaffold subunit Apc1)
- ump1 (proteasome maturation factor Ump1)
- slp1 (ubiquitin ligase Slp1)
- skp1 (SCF ubiquitin ligase complex subunit Skp1)
- txl1 (thioredoxin-1-like protein Txl1)
- tif211 (translation initiation factor eIF2 subunit alpha)
- tbf1 (DNA-binding factor Trf1)
- meu13 (TBPIP family protein)
- pof3 (F-box protein Pof3)
- vps5 (retromer complex subunit Vps5)
- ate1 (arginine-tRNA--protein transferase)
- mns1 (mannosyl-oligosaccharide 1,2-alpha-mannosidase)
- mid2 (septin ring organizing protein)
- mis4 (adherin Mis4)
- pxd1 (protein Pdx1)
- alm1 (nucleoporin Alm1)
- rhp6 (ubiquitin-conjugating enzyme E2 2)
- pyp2 (protein tyrosine phosphatase Pyp2)
- pqr1 (ubiquitin-protein ligase E3)
- rfc1 (DNA replication factor C complex subunit Rfc1)
- par1 (serine/threonine protein phosphatase PP2A regulatory subunit B-56 Par1)
- apc13 (anaphase-promoting complex TPR lobe accessory factor Apc13)
- rec8 (meiotic cohesin complex kleisin subunit Rec8)
- pop2 (F-box/WD repeat protein Pop2)
- srw1 (substrate-specific mitotic G1 APC coactivator Srw1/Ste9)
- rum1 (CDK inhibitor Rum1)
- pcn1 (DNA polymerase delta processivity factor)
- mnl1 (alpha mannosidase Mnl1)
- hrd1 (synviolin family ubiquitin-protein ligase Hrd1)
- ubc11 (ubiquitin-conjugating enzyme E2-C Ubc11)
- mug28 (RNA-binding protein Mug28, implicated in mRNA processing)
- cbp7 (protein Cbp7)
- isp6 (vacuolar serine protease Isp6)
- mei2 (RNA-binding protein Mei2)
- sgo1 (shugoshin Sgo1)
- sty1 (mitogen-activated protein kinase Sty1)
- rpt2 (proteasome regulatory particle base subunit RPT2)
- cut9 (anaphase-promoting complex TPR lobe subcomplex subunit Cut9/Apc6)
- cbp8 (protein Cbp8)
- cut8 (nuclear proteasome tethering factor Cut8)
- cnp1 (centromere-specific histone H3 CENP-A)
- pop1 (cullin 1 adaptor protein Pop1)
- tti2 (protein Tti2)
- int6 (translation initiation factor)
- rpn11 (proteasome regulatory particle lid subunit RPN11)
- ubc4 (ubiquitin-conjugating enzyme Ubc4)
- hsk1 (Dbf4(Dfp1)-dependent protein kinase Hsk1)
- cdt2 (WD repeat protein Cdt2)
- mga2 (IPT/TIG ankyrin repeat-containing transcription regulator)
- atg1 (autophagy serine/threonine protein kinase Atg1)
- hhp2 (serine/threonine protein kinase (CK1 family) Hhp2)
- tor2 (TORC1 serine/threonine protein kinase Tor2)
- ddb1 (protein Ddb1)
- hrd3 (HRD ubiquitin ligase complex subunit)
- rpn12 (proteasome regulatory particle lid subunit RPN12)
- myo2 (myosin II heavy chain myo2)
- nup132 (nucleoporin, WD repeat Nup132)
- cdc42 (Rho family GTPase Cdc42)
- clp1 (Cdc14 family protein phosphatase Clp1)
- ubr11 (ubiquitin-protein ligase E3 Ubr11)
- cut2 (securin cut2)
- cdc13 (G2/M B-type cyclin Cdc13)
- asf1 (histone H3-H4 chaperone Asf1)

Identifier: FYPO:0002275
Synonyms: abnormal protein breakdown; abnormal protein catabolic process; abnormal protein catabolism
Parent terms: is a abnormal protein metabolic process
Child terms with annotated genes: abnormal protein degradation during vegetative growth (59); increased protein degradation (19); abnormal protein degradation during nitrogen starvation (12); decreased protein degradation (52); delayed onset of protein degradation during meiosis (3); abolished protein degradation during cellular response to pheromone (1); abolished protein degradation during meiosis (1)
